# Zoxazolamine

Organism: Homo sapiens
Source: DSigDB
Evidence: ChEMBL activity

Targets (5):
- CYP1A2 (cytochrome P450 family 1 subfamily A member 2): AC50 3981.07 nM
- CYP2C19 (cytochrome P450 family 2 subfamily C member 19)
- CYP2C9 (cytochrome P450 family 2 subfamily C member 9)
- CYP2D6 (cytochrome P450 family 2 subfamily D member 6 (gene/pseudogene))
- CYP3A4 (cytochrome P450 family 3 subfamily A member 4)
